R8 cell fate commitment (GO:0007460)
Drosophila melanogaster, FlyEnrichr library GO Biological Process 2018

Set type: genes annotated to a Gene Ontology biological process

Genes (13):
- ato (atonal)
- Delta (delta)
- emc (extra macrochaetae)
- hh (hedgehog)
- hpo (hippo)
- hry (hairy)
- melt (melted)
- N (Notch)
- ro (rough)
- sav (salvador)
- sca (scabrous)
- sev (sevenless)
- wts (warts)
